Compound: benzthiazide
Species: Homo sapiens
Database: DSigDB
Evidence: ChEMBL activity

Targets (2):
- BAZ2B (bromodomain adjacent to zinc finger domain 2B): Potency 89125.1 nM
- CYP3A4 (cytochrome P450 family 3 subfamily A member 4): AC50 12589.2 nM; Potency 12589.3 nM; Potency 25118.9 nM
